# hsa-miR-422a

Organism: Homo sapiens
Source: DIANA-TarBase v9

Targets supported by HITS-CLIP (39):
A2M, ALKBH5, APLP2, ARHGEF7, C2CD3, CAP1, CDK6, CHD3, CLIC1, DNAJA2, DSP, DYRK1A, ELF1, ENSG00000289720, EPB41L3, FRY, GPRC5A, GRPEL1, H1-0, IGF1R, IQCJ-SCHIP1, ITCH, LDHA, NDUFS1, OAZ1,
PAM, PPP4R3A, RAB8B, RABGAP1, SCHIP1, SERINC1, SLC6A6, STARD7, TNFAIP3, TRIM2, UBR3, WIPF1, YEATS2, YME1L1

Targets supported by Luciferase Reporter Assay (1):
CYP7A1

Targets supported by PAR-CLIP (86):
- ADAM10 (ADAM metallopeptidase domain 10)
- AASDH (aminoadipate-semialdehyde dehydrogenase)
- CYTH3 (cytohesin 3)
- PCDHGA1 (protocadherin gamma subfamily A, 1)
- AKTIP (AKT interacting protein)
- AUP1 (AUP1 lipid droplet regulating VLDL assembly factor)
- LOC112694756 (uncharaterized LOC112694756)
- FOXP2 (forkhead box P2)
- LUC7L2 (LUC7 like 2, pre-mRNA splicing factor)
- CTTNBP2 (cortactin binding protein 2)
- VIRMA (vir like m6A methyltransferase associated)
- HIPK1 (homeodomain interacting protein kinase 1)
- UGCG (UDP-glucose ceramide glucosyltransferase)
- KIF21B (kinesin family member 21B)
- KDM6A (lysine demethylase 6A)
- YY1AP1 (YY1 associated protein 1)
- HERPUD1 (homocysteine inducible ER protein with ubiquitin like domain 1)
- HMGA2 (high mobility group AT-hook 2)
- PSEN1 (presenilin 1)
- MCM6 (minichromosome maintenance complex component 6)
- GPBP1 (GC-rich promoter binding protein 1)
- AGFG1 (ArfGAP with FG repeats 1)
- ARFGEF2 (ARF guanine nucleotide exchange factor 2)
- HNRNPK (heterogeneous nuclear ribonucleoprotein K)
- SLC38A2 (solute carrier family 38 member 2)
- CSNK1G1 (casein kinase 1 gamma 1)
- SYNE1 (spectrin repeat containing nuclear envelope protein 1)
- RFC5 (replication factor C subunit 5)
- SLC35F5 (solute carrier family 35 member F5)
- ABI2 (abl interactor 2)
- ZNF706 (zinc finger protein 706)
- GIT2 (GIT ArfGAP 2)
- PANK2 (pantothenate kinase 2)
- ADA (adenosine deaminase)
- DHX36 (DEAH-box helicase 36)
- TTC28 (tetratricopeptide repeat domain 28)
- TENT2 (terminal nucleotidyltransferase 2)
- PGPEP1 (pyroglutamyl-peptidase I)
- TRIM8 (tripartite motif containing 8)
- MORF4L2 (mortality factor 4 like 2)
- MRC2 (mannose receptor C-type 2)
- TMEM50A (transmembrane protein 50A)
- EIF6 (eukaryotic translation initiation factor 6)
- ZNF592 (zinc finger protein 592)
- BCL9L (BCL9 like)
- NR1D2 (nuclear receptor subfamily 1 group D member 2)
- PIK3C2A (phosphatidylinositol-4-phosphate 3-kinase catalytic subunit type 2 alpha)
- PEX14 (peroxisomal biogenesis factor 14)
- ANKRD52 (ankyrin repeat domain 52)
- PTPA (protein phosphatase 2 phosphatase activator)
- CRKL (CRK like proto-oncogene, adaptor protein)
- JMJD1C (jumonji domain containing 1C)
- PRRC2C (proline rich coiled-coil 2C)
- LAMTOR1 (late endosomal/lysosomal adaptor, MAPK and MTOR activator 1)
- ARID5B (AT-rich interaction domain 5B)
- NTN1 (netrin 1)
- PRELID3B (PRELI domain containing 3B)
- NARS1 (asparaginyl-tRNA synthetase 1)
- GAB1 (GRB2 associated binding protein 1)
- KMT2A (lysine methyltransferase 2A)
- CNTN5 (contactin 5)
- PNPLA8 (patatin like domain 8, phospholipase A2)
- APBB2 (amyloid beta precursor protein binding family B member 2)
- SETD5 (SET domain containing 5)
- VTI1B (vesicle transport through interaction with t-SNAREs 1B)
- ZNF827 (zinc finger protein 827)
- R3HDM4 (R3H domain containing 4)
- KXD1 (KxDL motif containing 1)
- PIM2 (Pim-2 proto-oncogene, serine/threonine kinase)
- ZBTB38 (zinc finger and BTB domain containing 38)
- NQO1 (NAD(P)H quinone dehydrogenase 1)
- ZNF207 (zinc finger protein 207)
- CDKN2AIP (CDKN2A interacting protein)
- AGO2 (argonaute RISC catalytic component 2)
- B4GALT6 (beta-1,4-galactosyltransferase 6)
- PRKAR1A (protein kinase cAMP-dependent type I regulatory subunit alpha)
- CAPRIN2 (caprin family member 2)
- NCAPD2 (non-SMC condensin I complex subunit D2)
- RAB5C (RAB5C, member RAS oncogene family)
- SCAMP1 (secretory carrier membrane protein 1)
- SEC24B (SEC24 homolog B, COPII component)
- CPSF6 (cleavage and polyadenylation specific factor 6)
- GALNT2 (polypeptide N-acetylgalactosaminyltransferase 2)
- MNT (MAX network transcriptional repressor)
- SF3B1 (splicing factor 3b subunit 1)
- JAK1 (Janus kinase 1)
